detoxification
Danio rerio, Gene Ontology annotations

Any process that reduces or removes the toxicity of a toxic substance. These may include transport of the toxic substance away from sensitive areas and to compartments or complexes whose purpose is sequestration of the toxic substance.

Identifier: GO:0098754
Parent terms: is a biological_process; part of response to toxic substance
Child terms with annotated genes: detoxification of inorganic compound (8); cellular detoxification (46); xenobiotic detoxification by transmembrane export across the plasma membrane (4)
Aspect: biological process
Evidence codes: IDA direct assay; IEA electronic annotation; IMP mutant phenotype

Genes annotated directly (3):
- abcc1 (ATP binding cassette subfamily C member 1 (ABCC1 blood group)): acts upstream of or within, IMP PMID:28282619
- abcc4 (ATP binding cassette subfamily C member 4 (PEL blood group)): acts upstream of or within, IDA PMID:25478949; IMP PMID:25478949
- pcsk1nl (proprotein convertase subtilisin/kexin type 1 inhibitor, like): involved in, IEA

Further genes annotated to more specific terms (54):
- gpx4a (glutathione peroxidase 4a)
- pnkd (PNKD metallo-beta-lactamase domain containing)
- gpx8 (glutathione peroxidase 8 (putative))
- mpx (myeloid-specific peroxidase)
- gatd1 (glutamine amidotransferase class 1 domain containing 1)
- slc47a5 (solute carrier family 47 member 5)
- adh5l (alcohol dehydrogenase 5-like)
- duox (dual oxidase)
- gpx1b (glutathione peroxidase 1b)
- cygb1 (cytoglobin 1)
- gpx4b (glutathione peroxidase 4b)
- slc30a1a (solute carrier family 30 member 1a)
- cat (catalase)
- prdx1 (peroxiredoxin 1)
- selenot1a (selenoprotein T, 1a)
- ptgs1 (prostaglandin-endoperoxide synthase 1)
- sod1 (superoxide dismutase 1, soluble)
- txnrd3 (thioredoxin reductase 3)
- selenot2 (selenoprotein T, 2)
- abcb7 (ATP binding cassette subfamily B member 7)
- tpo (thyroid peroxidase)
- txnrd2.2 (thioredoxin reductase 2, tandem duplicate 2)
- vtg1 (vitellogenin 1)
- gsto2 (glutathione S-transferase omega 2)
- cygb2 (cytoglobin 2)
- mb (myoglobin)
- gsr (glutathione-disulfide reductase)
- park7 (parkinson protein 7)
- slc47a2.1 (solute carrier family 47 member 2, tandem duplicate 1)
- slc47a2.2 (solute carrier family 47 member 2, tandem duplicate 2)
- alox5ap (arachidonate 5-lipoxygenase activating protein)
- ltc4s (leukotriene C4 synthase)
- gpx3 (glutathione peroxidase 3)
- slc47a1 (solute carrier family 47 member 1)
- selenou1a (selenoprotein U 1a)
- gpx1a (glutathione peroxidase 1a)
- gstk2 (glutathione S-transferase kappa 2)
- akr1a1b (aldo-keto reductase family 1, member A1b (aldehyde reductase))
- abcg2d (ATP binding cassette subfamily G member 2 (JR blood group))
- pxdn (peroxidasin)
- slc30a10 (solute carrier family 30 member 10)
- gstk1 (glutathione S-transferase kappa 1)
- ubiad1 (UbiA prenyltransferase domain containing 1)
- gpx2 (glutathione peroxidase 2)
- srxn1 (sulfiredoxin 1 homolog (S. cerevisiae))
- akr1a1a (aldo-keto reductase family 1, member A1a (aldehyde reductase))
- gpx9 (glutathione peroxidase 9)
- slc30a1b (solute carrier family 30 member 1b)
- epx (eosinophil peroxidase)
- lancl1 (LanC antibiotic synthetase component C-like 1 (bacterial))
- sod3b (superoxide dismutase 3, extracellular b)
- hagh (hydroxyacylglutathione hydrolase)
- nxn (nucleoredoxin)
- mapda (N6-Methyl-AMP deaminase)
